Organism: Bos taurus
Source: Gene Ontology annotations
Aspect: biological process
Evidence codes: IEA electronic annotation

Genes annotated directly (2):
- PPIB (peptidylprolyl isomerase B): involved in, IEA
- TBC1D20 (TBC1 domain family member 20): involved in, IEA

GO term: host-mediated activation of viral genome replication
A process in which a host organism initiates, promotes, or enhances the normal execution of viral genome replication.
Identifier: GO:0044829
Synonyms: positive regulation by host of viral genome replication
Parent terms: is a host-mediated activation of viral process; is a host-mediated perturbation of viral genome replication
